# AGGCCCG

Organism: Gallus gallus
Source: miEAA, miRBase Seed family mature

microRNAs (1):
gga-miR-6566-5p
